emi1
Homo sapiens, Harmonizome dataset GeneRIF Biological Term Annotations

Set type: biological term
Association: gene-biological term associations from literature-supported statements describing functions of genes
Measurement: association by literature curation

Genes (12):
ABL1, ANAPC1, BCR, BTRC, CDK1, CDK2, CDKN1A, CDKN1B, FBXO5, PLK1, SKP2, TP53
